hsa-miR-4258
Homo sapiens, Harmonizome dataset TargetScan Predicted Nonconserved microRNA Targets

Link: http://www.targetscan.org/cgi-bin/targetscan/vert_70/targetscan.cgi?mirg=hsa-miR-4258
Set type: microRNA
Association: target gene-microRNA associations predicted using nonconserved miRNA seed sequences
Measurement: association by computational motif search

Genes (193):
HDAC6, CASTOR3P, TWIST2, KRT20, BACE1, VIPR2, TMT1A, CDH6, IL18R1, SCRN1, DUSP9, CNPY1, KCNE4, MX1, ACSS3, NR4A3, C1orf159, EP400, COL9A2, TMUB2, KRT85, PKDCC, ARMH3, GTF2F1, KCNQ2,
FBXO10, PHRF1, BORCS5, C21orf58, UBA52, MCFD2, LPCAT3, C1QTNF2, DHX38, TRPV3, ZNF787, PCSK4, NUS1, CCDC9B, WNT5B, GMEB1, LDHD, XYLT2, MBOAT1, SLC34A2, BLOC1S3, SLC22A17, AP1S1, SNAP47, VAV2,
SCARF2, UNC119, MRPL12, TSPAN33, TRIM25, WNT3A, SYS1, ATAD5, NIPSNAP1, ARL2, SCRN2, GNAI2, STOML1, CBS, DOCK8, SETD3, CDIPT, MARCHF4, TSPAN17, CPA4, NHSL3, ZNF543, PIGS, PCYT2, FGF17,
AQP6, NLRC5, TSPAN10, KCNK5, TMEM63C, MAVS, PODNL1, GOLGA7B, RPL36A, C11orf24, CERS1, SBF1, RAX2, NAA60, FOXL2, ARGFX, CTXN1, ICAM4, SLC13A1, ENGASE, SERTAD2, WDR17, SLC6A19, LEMD2, CHID1,
SIK3, RBFOX3, ADD2, BHLHE22, IQCE, STPG1, SPDYA, SPECC1L, CYB5R3, PITX1, PCBD2, WWP2, VWA1, DNAJB6, PRKAR1B, ABCB9, C19orf47, TRMT6, APC2, PHKB, FHIP2B, GEMIN4, CFD, CDH19, PHF13,
SIGLEC8, B3GAT1, TMC8, C20orf203, MACO1, ATF5, GPATCH4, ARF6, PARP15, NCKAP1L, TOR3A, PAQR6, ZNF572, REM1, ASB13, SLC25A4, ACSBG1, F11R, DNAAF10, QRSL1, SNAPC3, PLCL1, ZNF512B, ICAM3, A4GNT,
NOMO3, NOMO1, PIK3R5, DCLRE1B, OTULINL, LOC100130705, LPGAT1, MAGEB10, LRPPRC, RALY, PPP1R3B, EYA1, HSDL2, IKZF2, IL17RA, C10orf105, OTUD6A, EIF4G3, RAB2B, TMEM151A, MED6, CNST, BTNL9, UGT3A2, ZNF599,
CSF2RB, ZNFX1, PRKD3, TAF1A, RRP7A, ACAD9, IMP4, C9orf40, TMEM229A, BCL7A, KDM3B, SLC16A2, NDRG2, CRB2, TGOLN2, TRIP13, EVI5L, LARS1
